Organism: Bos taurus
Source: Gene Ontology annotations
Aspect: biological process
Evidence codes: IBA biological aspect of ancestor; IDA direct assay; IEA electronic annotation; ISS sequence or structural similarity

Genes annotated directly (5):
- LPL (lipoprotein lipase): involved in, IDA PMID:18635818; IDA PMID:2885834; IBA
- PNLIPRP2 (pancreatic lipase related protein 2): involved in, IBA; IEA
- LIPC (lipase C, hepatic type): involved in, IBA; IEA
- PNPLA2 (patatin like phospholipase domain containing 2): involved in, IBA; IEA; ISS
- LIPE (lipase E, hormone sensitive type): involved in, IBA; IEA

Genes annotated directly: involved in, IBA (5):
PNLIPRP3, PNPLA1, PNLIP, APOC3, LIPG

Genes annotated directly: involved in, IEA (5):
APOA5, CPS1, FABP4, LOC100297709, PNPLA3

GO term: triglyceride catabolic process
The chemical reactions and pathways resulting in the breakdown of a triglyceride, any triester of glycerol.
Identifier: GO:0019433
Synonyms: triacylglycerol catabolic process; triacylglycerol catabolism; triglyceride breakdown; triglyceride catabolism; triglyceride degradation
Parent terms: is a triglyceride metabolic process; is a acylglycerol catabolic process
